# leukocyte count

Organism: Homo sapiens
Source: Harmonizome dataset GAD Gene-Disease Associations
Set type: disease
Association: gene-disease associations curated from genetic association studies
Measurement: genetic association by data aggregation from genome-wide association and other genetic association studies

The number of WHITE BLOOD CELLS per unit volume in venous BLOOD. A differential leukocyte count measures the relative numbers of the different types of white cells. (Experimental Factor Ontology, EFO_0004308)

Genes (42):
PLCB4, ACSL3, GNAL, CDK14, AK5, PLEKHA4, SORBS1, FNDC3B, BFSP1, ACKR1, MTSS1, ANKS1B, SCAI, CDK6, SGCG, GSDMA, NSD1, CD5L, GPC6, RYR2, CLIC5, GALNT18, CTNND2, PTPRD, ASIC2,
NOS2, NELL1, PSORS1C1, AFAP1, CLIP2, DLGAP1, CACNA2D3, ITIH1, GFRA1, GRIK1, CALD1, CDSN, CLMP, RBFOX1, UTRN, KCNK5, CDA
